Pygoscelis antarcticus: curated Gene Ontology annotations
Source: UniProt-GOA
Evidence codes: ISS sequence or structural similarity

mitochondrial inner membrane (cellular component, GO:0005743)
- MT-CYB (Cytochrome b): located in, ISS
